microRNA set: protein-disulfide reductase activity (GO:0015035)
Species: Homo sapiens
Database: miEAA, GO Annotations indirect mature

microRNAs (576):
hsa-miR-106b-5p, hsa-miR-3121-3p, hsa-miR-6842-5p, hsa-miR-6872-3p, hsa-miR-98-5p, hsa-miR-6507-5p, hsa-miR-8053, hsa-miR-375-3p, hsa-miR-874-5p, hsa-miR-342-3p, hsa-miR-148a-3p, hsa-miR-6722-3p, hsa-miR-27b-3p, hsa-miR-6867-5p, hsa-miR-1265, hsa-miR-6836-3p, hsa-miR-877-3p, hsa-miR-520h, hsa-miR-744-5p, hsa-miR-378f, hsa-miR-1270, hsa-miR-221-5p, hsa-miR-548bb-3p, hsa-miR-510-3p, hsa-miR-378b,
hsa-miR-548s, hsa-miR-7151-3p, hsa-miR-8073, hsa-miR-371b-5p, hsa-miR-642b-5p, hsa-miR-141-5p, hsa-miR-940, hsa-miR-6131, hsa-miR-7158-3p, hsa-miR-30c-1-3p, hsa-miR-4740-3p, hsa-miR-122-3p, hsa-miR-588, hsa-miR-376c-3p, hsa-miR-1306-5p, hsa-miR-6506-5p, hsa-miR-4743-5p, hsa-miR-8063, hsa-miR-6887-5p, hsa-let-7c-5p, hsa-miR-20a-5p, hsa-let-7f-5p, hsa-miR-6078, hsa-miR-1277-5p, hsa-miR-6807-5p,
hsa-miR-3140-3p, hsa-miR-520d-5p, hsa-miR-30d-5p, hsa-miR-6887-3p, hsa-miR-451b, hsa-miR-3934-5p, hsa-miR-744-3p, hsa-miR-195-5p, hsa-miR-6826-3p, hsa-miR-8082, hsa-miR-182-3p, hsa-miR-6074, hsa-miR-7978, hsa-miR-4310, hsa-miR-301b-5p, hsa-miR-203a-5p, hsa-miR-3170, hsa-miR-3074-5p, hsa-miR-4775, hsa-miR-6513-5p, hsa-miR-1287-5p, hsa-miR-302f, hsa-miR-548aa, hsa-miR-4653-5p, hsa-miR-6512-3p,
hsa-miR-4458, hsa-miR-548ap-3p, hsa-miR-4534, hsa-miR-222-3p, hsa-miR-767-5p, hsa-miR-424-5p, hsa-miR-4284, hsa-miR-330-5p, hsa-miR-3926, hsa-miR-146a-3p, hsa-miR-4423-5p, hsa-miR-149-5p, hsa-miR-4430, hsa-miR-1185-2-3p, hsa-miR-6883-3p, hsa-miR-3689b-3p, hsa-miR-653-5p, hsa-miR-520b-3p, hsa-miR-216b-3p, hsa-miR-20b-5p, hsa-miR-6765-5p, hsa-miR-383-3p, hsa-miR-1267, hsa-miR-6781-3p, hsa-miR-511-3p,
hsa-miR-3157-5p, hsa-miR-4435, hsa-miR-4683, hsa-miR-4478, hsa-miR-105-5p, hsa-miR-6779-5p, hsa-miR-4274, hsa-miR-519d-5p, hsa-miR-138-1-3p, hsa-miR-6890-5p, hsa-miR-4746-3p, hsa-miR-4524b-5p, hsa-miR-378a-5p, hsa-miR-3609, hsa-miR-183-5p, hsa-miR-6849-3p, hsa-miR-6837-3p, hsa-miR-338-5p, hsa-miR-6752-5p, hsa-miR-4680-5p, hsa-miR-3190-3p, hsa-miR-6829-3p, hsa-miR-4520-3p, hsa-miR-185-5p, hsa-miR-1199-3p,
hsa-miR-6838-5p, hsa-miR-181c-5p, hsa-miR-6812-3p, hsa-miR-8066, hsa-miR-6717-5p, hsa-miR-889-5p, hsa-miR-5588-3p, hsa-miR-122b-3p, hsa-miR-548h-3p, hsa-miR-498-5p, hsa-miR-4269, hsa-miR-6778-3p, hsa-miR-432-5p, hsa-miR-8085, hsa-miR-548p, hsa-miR-4434, hsa-miR-4502, hsa-miR-4709-3p, hsa-miR-103a-3p, hsa-miR-6808-5p, hsa-miR-6802-3p, hsa-miR-1343-3p, hsa-miR-4752, hsa-miR-8087, hsa-miR-199a-5p,
hsa-miR-6814-5p, hsa-miR-6806-3p, hsa-miR-4262, hsa-miR-33a-5p, hsa-miR-6882-5p, hsa-miR-223-5p, hsa-miR-3646, hsa-miR-203b-3p, hsa-miR-329-5p, hsa-miR-6798-5p, hsa-miR-6751-3p, hsa-miR-503-5p, hsa-miR-6069, hsa-miR-296-5p, hsa-miR-3662, hsa-miR-548n, hsa-miR-4446-5p, hsa-miR-6513-3p, hsa-miR-4516, hsa-miR-520g-3p, hsa-miR-128-3p, hsa-miR-6833-5p, hsa-miR-7847-3p, hsa-miR-6824-3p, hsa-miR-1294,
hsa-miR-526b-3p, hsa-miR-544b, hsa-miR-200a-3p, hsa-miR-320e, hsa-miR-610, hsa-miR-3605-5p, hsa-miR-665, hsa-miR-24-3p, hsa-miR-4638-5p, hsa-miR-4306, hsa-miR-298, hsa-miR-6855-5p, hsa-miR-518c-5p, hsa-miR-582-5p, hsa-miR-6893-5p, hsa-miR-935, hsa-miR-4635, hsa-miR-7161-5p, hsa-miR-1247-3p, hsa-miR-494-3p, hsa-miR-190a-3p, hsa-miR-520d-3p, hsa-miR-887-3p, hsa-miR-6788-5p, hsa-miR-519d-3p,
hsa-miR-512-3p, hsa-miR-93-5p, hsa-miR-548at-3p, hsa-miR-6773-5p, hsa-miR-4794, hsa-miR-3650, hsa-miR-297, hsa-miR-335-5p, hsa-miR-574-5p, hsa-miR-4466, hsa-miR-640, hsa-miR-4662a-5p, hsa-miR-4753-5p, hsa-miR-196b-3p, hsa-miR-4781-3p, hsa-miR-141-3p, hsa-miR-130b-5p, hsa-miR-181a-5p, hsa-miR-331-3p, hsa-miR-205-5p, hsa-miR-6780a-5p, hsa-miR-4695-5p, hsa-miR-302d-3p, hsa-miR-92a-3p, hsa-miR-218-5p,
hsa-miR-1268a, hsa-miR-515-5p, hsa-miR-4456, hsa-miR-4320, hsa-miR-4668-3p, hsa-miR-4738-3p, hsa-miR-567, hsa-miR-210-3p, hsa-miR-3682-5p, hsa-miR-4747-5p, hsa-miR-6504-3p, hsa-miR-4698, hsa-miR-301a-5p, hsa-miR-3149, hsa-miR-5586-5p, hsa-miR-6502-3p, hsa-miR-580-5p, hsa-miR-1909-3p, hsa-miR-1307-3p, hsa-miR-21-3p, hsa-miR-378d, hsa-miR-219b-3p, hsa-miR-520e-3p, hsa-miR-520a-3p, hsa-miR-6761-5p,
hsa-miR-378e, hsa-miR-548ac, hsa-miR-5196-5p, hsa-miR-7853-5p, hsa-miR-583, hsa-miR-106a-3p, hsa-miR-5011-5p, hsa-miR-367-5p, hsa-miR-135b-3p, hsa-miR-2054, hsa-miR-3622a-5p, hsa-miR-181b-5p, hsa-miR-3179, hsa-miR-6787-3p, hsa-miR-3156-5p, hsa-miR-302a-3p, hsa-miR-7110-5p, hsa-miR-6720-5p, hsa-miR-4524a-5p, hsa-let-7b-5p, hsa-miR-4272, hsa-miR-26a-5p, hsa-miR-3199, hsa-miR-7109-5p, hsa-miR-486-3p,
hsa-let-7i-5p, hsa-miR-1199-5p, hsa-miR-1245a, hsa-miR-582-3p, hsa-miR-372-5p, hsa-miR-3622b-5p, hsa-miR-4258, hsa-miR-504-3p, hsa-miR-615-3p, hsa-miR-1304-3p, hsa-miR-484, hsa-miR-548e-5p, hsa-miR-1225-3p, hsa-miR-1273h-5p, hsa-miR-644a, hsa-let-7d-5p, hsa-miR-188-5p, hsa-miR-548z, hsa-miR-3921, hsa-miR-143-5p, hsa-miR-302b-3p, hsa-miR-2682-3p, hsa-miR-543, hsa-miR-642a-5p, hsa-miR-30e-5p,
hsa-miR-6790-3p, hsa-miR-30a-5p, hsa-miR-3689c, hsa-miR-3129-3p, hsa-miR-3688-3p, hsa-miR-6888-5p, hsa-miR-548d-3p, hsa-miR-593-5p, hsa-miR-607, hsa-miR-7-5p, hsa-let-7a-5p, hsa-miR-2114-5p, hsa-miR-1303, hsa-miR-6746-3p, hsa-miR-4793-5p, hsa-miR-4755-5p, hsa-miR-155-5p, hsa-miR-27a-3p, hsa-miR-4518, hsa-miR-7515, hsa-miR-4701-5p, hsa-miR-664a-3p, hsa-miR-4462, hsa-miR-378h, hsa-miR-6077,
hsa-miR-4472, hsa-miR-3913-5p, hsa-miR-106a-5p, hsa-miR-524-5p, hsa-miR-4299, hsa-miR-1304-5p, hsa-miR-4763-3p, hsa-miR-548ah-5p, hsa-miR-3122, hsa-miR-302c-3p, hsa-miR-3690, hsa-miR-4764-5p, hsa-miR-450b-5p, hsa-miR-23a-3p, hsa-miR-3135b, hsa-miR-5189-3p, hsa-miR-4638-3p, hsa-miR-452-3p, hsa-miR-4653-3p, hsa-miR-3652, hsa-miR-1233-3p, hsa-miR-5000-3p, hsa-miR-382-3p, hsa-miR-5695, hsa-miR-873-3p,
hsa-miR-183-3p, hsa-miR-5703, hsa-miR-6731-5p, hsa-miR-548t-3p, hsa-miR-564, hsa-miR-4539, hsa-miR-4480, hsa-miR-378a-3p, hsa-miR-3929, hsa-miR-1-3p, hsa-miR-3187-3p, hsa-miR-6832-5p, hsa-miR-3681-3p, hsa-miR-145-3p, hsa-miR-4731-5p, hsa-miR-7854-3p, hsa-miR-130a-5p, hsa-miR-6134, hsa-miR-33a-3p, hsa-miR-3134, hsa-miR-6499-3p, hsa-let-7e-5p, hsa-miR-6721-5p, hsa-miR-6885-5p, hsa-miR-10b-5p,
hsa-miR-575, hsa-miR-5006-3p, hsa-miR-106b-3p, hsa-miR-1185-1-3p, hsa-miR-6795-3p, hsa-miR-378c, hsa-miR-506-5p, hsa-miR-4710, hsa-miR-6505-3p, hsa-miR-6821-5p, hsa-miR-2276-3p, hsa-miR-6516-3p, hsa-miR-378i, hsa-miR-6715b-5p, hsa-miR-3115, hsa-miR-9500, hsa-miR-4676-5p, hsa-miR-3671, hsa-miR-616-5p, hsa-miR-30c-5p, hsa-miR-129-5p, hsa-miR-3146, hsa-miR-30b-3p, hsa-miR-3613-3p, hsa-miR-4254,
hsa-miR-5683, hsa-miR-4491, hsa-miR-877-5p, hsa-miR-10a-5p, hsa-miR-6865-3p, hsa-miR-6758-5p, hsa-miR-6858-3p, hsa-miR-3161, hsa-miR-6783-3p, hsa-miR-4500, hsa-miR-433-5p, hsa-miR-6724-5p, hsa-miR-6083, hsa-miR-620, hsa-miR-193b-5p, hsa-miR-569, hsa-miR-365b-3p, hsa-miR-6890-3p, hsa-miR-4433b-3p, hsa-miR-548ay-3p, hsa-miR-4292, hsa-miR-513a-5p, hsa-miR-4511, hsa-miR-376a-3p, hsa-miR-548q,
hsa-miR-20b-3p, hsa-miR-4302, hsa-miR-422a, hsa-miR-4644, hsa-miR-4308, hsa-miR-548as-3p, hsa-let-7g-5p, hsa-miR-376a-5p, hsa-miR-31-5p, hsa-miR-887-5p, hsa-miR-3915, hsa-miR-196b-5p, hsa-miR-1252-5p, hsa-miR-675-5p, hsa-miR-520c-3p, hsa-miR-122-5p, hsa-miR-6864-5p, hsa-miR-6501-5p, hsa-miR-597-5p, hsa-miR-302e, hsa-miR-6856-5p, hsa-miR-3664-3p, hsa-miR-4633-5p, hsa-miR-4786-5p, hsa-miR-181d-5p,
hsa-miR-4433a-3p, hsa-miR-5698, hsa-miR-891a-3p, hsa-miR-483-5p, hsa-miR-3663-5p, hsa-miR-6891-3p, hsa-miR-23c, hsa-miR-585-3p, hsa-miR-5192, hsa-miR-365a-5p, hsa-miR-199b-5p, hsa-miR-4438, hsa-miR-372-3p, hsa-miR-371a-5p, hsa-miR-26b-5p, hsa-miR-6089, hsa-miR-30b-5p, hsa-miR-365b-5p, hsa-miR-92a-2-5p, hsa-miR-23b-3p, hsa-miR-6764-3p, hsa-miR-4530, hsa-miR-1301-3p, hsa-miR-365a-3p, hsa-miR-15b-5p,
hsa-miR-7157-5p, hsa-miR-373-3p, hsa-miR-373-5p, hsa-miR-6791-3p, hsa-miR-4279, hsa-miR-6864-3p, hsa-miR-4768-3p, hsa-miR-4756-3p, hsa-miR-214-5p, hsa-miR-6821-3p, hsa-miR-544a, hsa-miR-3714, hsa-miR-6786-5p, hsa-miR-6878-5p, hsa-miR-3620-3p, hsa-miR-4273, hsa-miR-4531, hsa-miR-1292-3p, hsa-miR-4289, hsa-miR-497-3p, hsa-miR-5589-5p, hsa-miR-6736-3p, hsa-miR-150-5p, hsa-miR-4787-5p, hsa-miR-3672,
hsa-miR-1268b, hsa-miR-3148, hsa-miR-590-3p, hsa-miR-3928-5p, hsa-miR-3163, hsa-miR-1207-5p, hsa-miR-5690, hsa-miR-3659, hsa-miR-2276-5p, hsa-miR-296-3p, hsa-miR-6782-5p, hsa-miR-3919, hsa-miR-411-5p, hsa-miR-16-5p, hsa-miR-7152-5p, hsa-miR-539-5p, hsa-miR-8079, hsa-miR-6791-5p, hsa-miR-4657, hsa-miR-552-3p, hsa-miR-548u, hsa-miR-3185, hsa-miR-6839-5p, hsa-miR-4716-5p, hsa-miR-5001-3p,
hsa-miR-30c-2-3p, hsa-miR-378j, hsa-miR-3120-3p, hsa-miR-5693, hsa-miR-514a-5p, hsa-miR-450a-1-3p, hsa-miR-766-3p, hsa-miR-668-3p, hsa-miR-5089-5p, hsa-miR-4447, hsa-miR-4324, hsa-miR-7977, hsa-miR-216a-3p, hsa-miR-107, hsa-miR-670-5p, hsa-miR-5008-5p, hsa-miR-328-5p, hsa-miR-136-5p, hsa-miR-18a-3p, hsa-miR-670-3p, hsa-miR-619-5p, hsa-miR-646, hsa-miR-3689a-3p, hsa-miR-6747-3p, hsa-miR-3116,
hsa-miR-5581-3p, hsa-miR-6818-5p, hsa-miR-5705, hsa-miR-645, hsa-miR-182-5p, hsa-miR-17-5p, hsa-miR-455-5p, hsa-miR-8052, hsa-miR-203a-3p, hsa-miR-410-3p, hsa-miR-1266-5p, hsa-miR-7850-5p, hsa-miR-4436a, hsa-miR-519e-5p, hsa-miR-6741-3p, hsa-miR-664a-5p, hsa-miR-505-5p, hsa-miR-6124, hsa-miR-6795-5p, hsa-miR-4772-3p, hsa-miR-3928-3p, hsa-miR-1200, hsa-miR-497-5p, hsa-miR-4282, hsa-miR-15a-5p,
hsa-miR-5583-5p
